# U-Shaped upper lip vermilion

Organism: Homo sapiens
Source: DisGeNET, all sources
Class: Finding

Score 0.1 to 0.3 (6):
ATRX OFD1 TRIP12 NIPBL ZC4H2 EHMT1

UMLS: C1856202
